GRM2 (Homo sapiens): relations recorded in MSigDB transcription factor motif sets

GRM2 has its expression controlled by LEF1; NR3C1; SP1; ZEB1.